Relations of Homo sapiens ARHGAP42 in MSigDB transcription factor motif sets, through Pathway Commons

ARHGAP42 has its expression controlled by FOXO4; RUNX1.